Organism: Schizosaccharomyces pombe
Source: Gene Ontology annotations
Aspect: molecular function
Evidence codes: IBA biological aspect of ancestor; IDA direct assay; IEA electronic annotation; ISS sequence or structural similarity

Genes annotated directly (3):
- exg1: enables, IDA PMID:20852022; IEA; IBA
- exg2 (glucan glucosidase exg2): enables, IEA; ISS
- exg3 (cell wall glucan 1,3-beta-glucosidase Exg3): enables, IDA PMID:20852022; IEA; IBA

GO term: glucan endo-1,6-beta-glucosidase activity
Catalysis of the random hydrolysis of (1->6) linkages in (1->6)-beta-D-glucans.
Identifier: GO:0046557
Synonyms: endo-(1,6)-beta-D-glucanase activity
Parent terms: is a beta-glucosidase activity
